Organism: Homo sapiens
Source: Harmonizome dataset GO Molecular Function Annotations 2023
Set type: molecular function
Association: gene-molecular function associations from curated gene annotations
Measurement: association by literature curation

Genes (7):
CLIC6, DLG4, DNAJC14, GNA12, GNA13, GNAS, VPS35

Gene list: dopamine receptor binding
Interacting selectively and non-covalently with a dopamine receptor. (Gene Ontology, GO_0050780)
Link: http://amigo.geneontology.org/amigo/term/GO:0050780
